# somite 27

Organism: Mus musculus
Source: Alliance of Genome Resources curated wild-type expression
Aspect: anatomical structure

Genes expressed here (3):
- Hoxa9 (homeobox A9): (TS18, RNA in situ) PMID:40082722
- Hoxd8 (homeobox D8): (TS15, RNA in situ) PMID:11311170
- Pax1 (paired box 1): (TS15, RNA in situ) PMID:7915533

Identifier: EMAPA:16624
Parent terms: is a trunk somite; part of trunk paraxial mesenchyme
